Organism: Homo sapiens
Source: ChEA3 tissue library, lymphatic
Content: genes co-expressed with the factor in samples of this tissue

Co-expressed genes (300):
POU5F1P6 CTB-10G5.1 MTNR1B MIPEPP1 RP5-1073F15.1 AC062016.2 MKI67P1 CYCSP55 IFNA5 CYCSP32 RP11-544M22.3 AC013267.1 RP11-109M19.4 TBX4 RP1-223H12.5 AC006195.2 LTV1P1 TRAJ17 MTND3P1 CHST10 RP11-420K14.3 RP11-708L7.9 RP4-673D20.5 RP11-378G13.2 PXT1
RP11-142L1.3 KLF3P1 NDUFA8P1 SDHDP2 CTBP2P4 ARFGEF2 IGKV1D-16 AANAT RBBP8P1 ART1 CLN6 RPL26P35 RP11-883G10.1 MYL12BP2 AC016894.1 AP000662.9 RP11-573M3.3 KRT8P34 CTD-2623N2.3 RP11-491H9.4 GS1-124K5.10 RP11-807E13.2 BCL2L12 TRAJ4 TUBB4BP2
RP11-77K12.7 NONOP2 RP11-417N10.5 UPF3AP3 RP11-428L21.2 AL590762.11 PIWIL2 AC010522.1 HMGN1P36 ARHGAP19-SLIT1 TRAJ30 EIF2S2P5 RPS4XP14 RP11-314N13.10 PPM1D RP11-300D11.3 RP3-342P20.2 RP11-588L15.1 UBE2CP2 RPL23AP35 MYL7 RP11-718B12.5 AP001258.5 RP11-829H16.5 RPL35P2
FAM197Y6 RP11-684B2.3 RPS20P15 OR8S1 RAB7B RP11-46H11.2 RP11-212D19.5 RPL34P6 OR52U1P RP3-391O22.3 FAM228A CTBP2P6 PRMT8 PSMD10P1 NUBP1 RPS3P2 RP4-631H13.6 BNIP3P27 PLSCR2 FAM221B EBAG9P1 RP11-792A8.3 CHRNB3 GIT1 RPS17P5
SUN3 RP11-96O20.4 ZNF519P4 AL132640.1 CRYGS CTC-512J12.7 AC011742.3 RP11-383F6.1 HNRNPA1P3 AMT GDPD4 CADM4 NDUFB5P1 MTND4P23 SNRPGP4 RP11-267N12.2 OR10AE1P RP11-545M17.2 FOXF1 CTD-2349B8.1 ENPP7P8 BCLAF1P2 PTH2R RP11-29H23.5 STX8P1
AL355480.2 CH17-60O17.11 IGHVII-44-2D TMED11P CLEC9A GAPDHP62 NECAP1 LHX4 CTD-3116E22.6 RP4-604A21.1 CYP2B7P RBMY2FP RP1-27O5.3 RP11-114G11.3 RP11-478C6.4 NUCLEOLINP1 FITM1 FTLP10 SMTNL1 CTHRC1P1 MAPK6P3 RP11-15P13.1 RP5-837O21.2 SKIC2 ZNF365
AMBN VRTN TRAJ8 GPR25 RP11-1109M24.14 RP11-668G10.2 RP11-182I10.1 AL353662.1 DNAI3 ATP13A3 HMGN1P3 HSF5 RP11-368M16.3 RPL12P18 CTC-308K20.4 RP11-383J24.2 PPP1R13B CTB-20D2.1 RP11-423E7.1 RP11-30L15.4 NDUFB8P2 RP11-428G5.7 SAXO4 RP1-37M3.8 RP11-322D14.1
FRMD7 TRAJ10 CDH10 AC079248.1 MGAT4EP AGGF1P8 CNBD2 CEP192 ZNF284 RP11-406H23.5 DCT SLC18A1 FOXI3 PNLIPP1 RHOT1 MTCO2P2 CLDN20 RPS15AP10 AC008746.5 SLC22A9 IGKV1D-27 PAIP1P1 IGKV3D-20 OR7E128P ALOX12P1
C11orf87 GH1 COX7CP1 FZD10 NSRP1P1 AC008522.1 ZG16 PABPC1P3 RP11-692M12.5 C10orf95 RP1-272E8.1 ASLP1 AC107081.1 TPM4P1 P2RX3 CNTN6 CCDC62 RP11-401N16.2 IGSF9B DPPA3 OFCC1 SHISAL1 MEGF11 GJB2 MAMLD1
SRSF12 RP11-253I19.4 RPL7AP10 OR7A17 ZBTB21 TDRD12 FAM197Y2 AC138645.1 FAM9B CT55 RLIMP1 PSG3 RP3-468K18.6 EIF2B5 AL596220.1 PABPC1L2A GLIS3 AF165138.7 RP11-92K2.2 SETP6 VILL PPIEL HMGB1P14 AK3P3 SLC60A1
ACRBP CTC-435M10.3 SERPINB7 RP11-167N24.3 TRAJ3 AC073657.1 OCLM TRIM71 HNRNPA1P53 PABPC1P1 AL645728.1 CARINH RP3-437C15.1 HNRNPA3P15 RP11-438J1.1 CTD-2262B20.1 KCTD18 ZFP69B RP13-130D24.1 FAM197Y8 PNPLA5 RUBCN RP11-712B9.6 OGDH AMD1P4
AC092933.4 DDX31 PANO1 RP3-453I5.2 AL022397.1 TARM1 AC005752.10 AKR1D1 AKR1B10P2 RP11-308D16.2 CTA-276O3.4 ZSCAN10 NFKB1 FNDC3CP ECT2L RAPSN RP11-166O4.4 FAM181B TMEM179B ZIK1P1 AL356289.1 CHRNB1 STMN4 RP11-807C20.2 CLN8

Transcription factor: HMX3 (H6 family homeobox 3)
